CCDC85B (Homo sapiens): relations recorded in curated interaction databases

CCDC85B interacts with AGGF1 (IntAct/BioGRID/HPRD) [PMID 16189514]; AKAP17A (IntAct/BioGRID/HPRD) [PMID 16189514]; AKIRIN2 (IntAct/BioGRID/HPRD) [PMID 16189514]; APEX2 (IntAct/BioGRID/HPRD) [PMID 16189514]; AQP1 (IntAct/BioGRID/HPRD) [PMID 16189514]; ARPP19 (HPRD) [PMID 16189514]; ATOSB (IntAct/BioGRID/HPRD) [PMID 16189514]; BEX2 (IntAct/BioGRID/HPRD) [PMID 16189514]; BEX3 (IntAct/BioGRID/HPRD) [PMID 16189514]; BIRC5 (IntAct/BioGRID) [PMID 32296183]; C19orf25 (IntAct/BioGRID/HPRD) [PMID 16189514]; C21orf91 (IntAct/BioGRID) [PMID 16189514]; C2CD6 (IntAct/BioGRID/HPRD) [PMID 16189514]; C7orf50 (IntAct/BioGRID/HPRD) [PMID 16189514]; C8orf48 (IntAct/BioGRID/HPRD) [PMID 16189514]; CARD9 (IntAct/BioGRID/HPRD) [PMID 16189514]; CCDC112 (IntAct/BioGRID) [PMID 16189514]; CCDC116 (IntAct/BioGRID/HPRD) [PMID 16189514]; CCDC120 (IntAct/BioGRID/HPRD) [PMID 16189514]; CCDC136 (IntAct/BioGRID) [PMID 28514442]; CCDC185 (IntAct/BioGRID/HPRD) [PMID 16189514]; CCDC33 (IntAct/BioGRID/HPRD) [PMID 16189514]; CCDC85A (BioGRID) [PMID 33961781]; CCNK (IntAct/BioGRID) [PMID 16189514]; CDK18 (IntAct/BioGRID/HPRD) [PMID 16189514].
CCDC85B interacts with CDKN1A (IntAct/BioGRID/HPRD) [PMID 16189514]; CEBPD (IntAct/BioGRID) [PMID 30833792]; CEBPG (BioGRID) [PMID 33961781]; CENPP (IntAct/BioGRID) [PMID 32296183]; CEP70 (IntAct/BioGRID/HPRD) [PMID 16189514]; CFAP53 (IntAct/BioGRID/HPRD) [PMID 16189514]; CHCHD3 (IntAct/BioGRID/HPRD) [PMID 16189514]; CNPY3 (HPRD) [PMID 16189514]; COPS4 (IntAct/BioGRID/HPRD) [PMID 16189514]; CRYAA (BioGRID) [PMID 33961781]; CRYAB (IntAct/BioGRID) [PMID 26186194, 28514442]; CWC25 (IntAct/BioGRID/HPRD) [PMID 16189514]; DEPP1 (IntAct/BioGRID/HPRD) [PMID 16189514]; DEUP1 (IntAct/BioGRID/HPRD) [PMID 16189514]; DOK5 (IntAct/BioGRID/HPRD) [PMID 16189514]; DPP3 (HPRD) [PMID 16189514]; DTNB (IntAct/BioGRID/HPRD) [PMID 16189514]; DUSP13A (BioGRID/HPRD) [PMID 16189514]; DUSP13B (IntAct/BioGRID/HPRD) [PMID 16189514]; EIF3H (IntAct/BioGRID/HPRD) [PMID 16189514]; ENKD1 (IntAct/BioGRID/HPRD) [PMID 16189514]; EPS8 (IntAct/BioGRID/HPRD) [PMID 16189514]; EXOC7 (IntAct/BioGRID/HPRD) [PMID 16189514]; EXOC8 (IntAct/BioGRID/HPRD) [PMID 16189514]; EZH2 (IntAct/BioGRID/HPRD) [PMID 16189514].
CCDC85B interacts with FAM107A (IntAct/BioGRID/HPRD) [PMID 16189514]; FAM124B (IntAct/BioGRID/HPRD) [PMID 16189514]; FAM13C (IntAct/BioGRID/HPRD) [PMID 16189514]; FAM27E3 (BioGRID) [PMID 16189514]; FAM50B (IntAct/BioGRID/HPRD) [PMID 16189514]; FAM74A4 (IntAct/BioGRID) [PMID 25416956]; FAM74A6 (IntAct) [PMID 25416956]; FASTKD5 (IntAct/BioGRID/HPRD) [PMID 16189514]; FBF1 (BioGRID) [PMID 16189514]; FCHSD2 (IntAct/BioGRID/HPRD) [PMID 16189514]; FNDC11 (IntAct/BioGRID/HPRD) [PMID 16189514]; FXR2 (IntAct/BioGRID/HPRD) [PMID 16189514]; GCC1 (IntAct/BioGRID/HPRD) [PMID 16189514]; GFI1B (IntAct/BioGRID/HPRD) [PMID 16713569]; GPANK1 (IntAct/BioGRID/HPRD) [PMID 16189514]; HMG20B (IntAct/BioGRID/HPRD) [PMID 16189514]; HNRNPC (IntAct/BioGRID/HPRD) [PMID 16189514]; IFT27 (HPRD) [PMID 16189514]; IKZF5 (BioGRID/HPRD) [PMID 16189514]; ING5 (BioGRID) [PMID 33961781]; INO80B (IntAct/BioGRID) [PMID 32296183]; KANSL1 (IntAct/BioGRID) [PMID 16189514]; KIAA0408 (IntAct/BioGRID/HPRD) [PMID 16189514]; KRT17 (IntAct/BioGRID/HPRD) [PMID 16189514]; KRT18 (IntAct/BioGRID/HPRD) [PMID 16189514].
CCDC85B interacts with KRT20 (IntAct/BioGRID/HPRD) [PMID 16189514]; KRT38 (BioGRID) [PMID 33961781]; KRT6A (IntAct/BioGRID/HPRD) [PMID 16189514]; KRT81 (BioGRID) [PMID 33961781]; LDOC1 (IntAct/BioGRID/HPRD) [PMID 16189514]; LMO3 (IntAct/BioGRID/HPRD) [PMID 16189514]; LNX1 (IntAct/BioGRID/HPRD) [PMID 16189514]; LZTS2 (IntAct/BioGRID/HPRD) [PMID 16189514]; MAGEA4 (IntAct/BioGRID) [PMID 26186194, 28514442]; MBIP (IntAct/BioGRID/HPRD) [PMID 16189514]; MCM10 (IntAct/BioGRID/HPRD) [PMID 16189514]; MCRS1 (IntAct/BioGRID/HPRD) [PMID 16189514, 17014843]; MEAF6 (IntAct/BioGRID/HPRD) [PMID 16189514]; MOAP1 (IntAct/BioGRID/HPRD) [PMID 16189514]; MOB1A (IntAct/BioGRID/HPRD) [PMID 16189514]; MOB4 (IntAct/BioGRID) [PMID 16189514]; NDUFA5 (IntAct/BioGRID/HPRD) [PMID 16189514]; NEK6 (IntAct/BioGRID/HPRD) [PMID 16189514]; NIF3L1 (IntAct/BioGRID) [PMID 16189514]; NRIP1 (IntAct/BioGRID/HPRD) [PMID 16189514]; NUP54 (IntAct/BioGRID/HPRD) [PMID 16189514]; ODAD4 (IntAct/BioGRID) [PMID 25416956]; PBXIP1 (IntAct/BioGRID/HPRD) [PMID 16189514]; PGRMC2 (HPRD) [PMID 16189514]; PIDD1 (IntAct/BioGRID) [PMID 16189514].
CCDC85B interacts with PKN1 (IntAct/BioGRID/HPRD) [PMID 16189514]; PLEKHF2 (IntAct/BioGRID/HPRD) [PMID 16189514]; PLOD3 (IntAct/BioGRID/HPRD) [PMID 16189514]; PNKP (HPRD) [PMID 16189514]; POLR2L (IntAct/BioGRID/HPRD) [PMID 16189514]; PPP1CA (IntAct/BioGRID) [PMID 26186194, 28330616, 28514442, 33961781]; PPP1CC (IntAct/BioGRID) [PMID 24366813, 26186194, 28330616, 28514442, 33961781]; PPP1R13B (IntAct/BioGRID) [PMID 24366813, 33961781]; PPP1R3A (BioGRID) [PMID 24366813]; PRC1 (IntAct/BioGRID/HPRD) [PMID 16189514]; PRPF3 (IntAct/BioGRID/HPRD) [PMID 16189514]; PSMA1 (IntAct/BioGRID/HPRD) [PMID 16189514]; PSMC1 (IntAct/BioGRID/HPRD) [PMID 16189514]; PSMC6 (IntAct/BioGRID/HPRD) [PMID 16189514]; PSMF1 (BioGRID/HPRD) [PMID 16189514]; RALYL (IntAct/BioGRID) [PMID 16189514]; RAPGEF3 (HPRD) [PMID 16189514]; RASSF9 (IntAct/BioGRID) [PMID 24366813]; RBCK1 (HPRD) [PMID 16189514]; RBM41 (IntAct/BioGRID/HPRD) [PMID 16189514]; RBM7 (IntAct/BioGRID/HPRD) [PMID 16189514]; RGS6 (IntAct/BioGRID) [PMID 28514442]; RGS8 (IntAct/BioGRID) [PMID 32296183]; RIBC2 (IntAct/BioGRID/HPRD) [PMID 16189514]; RIGI (BioGRID) [PMID 32513696].
CCDC85B interacts with RNF139 (HPRD) [PMID 16189514]; RNF8 (IntAct/BioGRID/HPRD) [PMID 16189514]; RPL22L1 (IntAct/BioGRID) [PMID 26186194, 28514442]; SAYSD1 (BioGRID) [PMID 33961781]; SCNM1 (IntAct/BioGRID/HPRD) [PMID 16189514]; SETD5 (IntAct/BioGRID/HPRD) [PMID 16189514]; SF3A3 (IntAct/BioGRID) [PMID 16189514]; SIX1 (IntAct/BioGRID/HPRD) [PMID 16189514]; SKA3 (IntAct/BioGRID) [PMID 28514442, 33961781]; SLC25A13 (HPRD) [PMID 16189514]; SLC6A14 (HPRD) [PMID 16189514]; SLU7 (IntAct/BioGRID/HPRD) [PMID 16189514]; SMARCD1 (IntAct/BioGRID/HPRD) [PMID 16189514]; SOX2 (BioGRID) [PMID 34732716]; SPATA46 (IntAct/BioGRID/HPRD) [PMID 16189514]; STARD3 (HPRD) [PMID 16189514]; SULF2 (BioGRID) [PMID 33961781]; SYNPO (HPRD) [PMID 16189514]; SYT17 (IntAct/BioGRID/HPRD) [PMID 16189514]; SYTL4 (IntAct/BioGRID/HPRD) [PMID 16189514]; TASOR2 (IntAct/BioGRID) [PMID 16189514]; TCEANC (BioGRID) [PMID 16189514]; TCHP (IntAct/BioGRID/HPRD) [PMID 16189514]; TEAD4 (IntAct/BioGRID/HPRD) [PMID 16189514]; TFPT (BioGRID) [PMID 33961781].
CCDC85B interacts with THAP7 (IntAct/BioGRID/HPRD) [PMID 16189514]; TNNI1 (IntAct/BioGRID/HPRD) [PMID 16189514]; TNNT1 (IntAct/BioGRID/HPRD) [PMID 16189514]; TP53BP2 (IntAct/BioGRID) [PMID 24366813]; TSKS (IntAct/BioGRID) [PMID 28514442]; TSPYL4 (IntAct/BioGRID/HPRD) [PMID 16189514]; TTC14 (IntAct/BioGRID/HPRD) [PMID 16189514]; TUBGCP4 (BioGRID) [PMID 16189514]; USP2 (IntAct/BioGRID/HPRD) [PMID 16189514]; UTP14A (IntAct/BioGRID/HPRD) [PMID 16189514]; UTP6 (IntAct/BioGRID) [PMID 16189514]; VPS72 (IntAct/BioGRID/HPRD) [PMID 16189514]; WARS2 (HPRD) [PMID 16189514]; ZBTB16 (IntAct/BioGRID/HPRD) [PMID 16189514]; ZBTB5 (IntAct/BioGRID/HPRD) [PMID 16189514]; ZC2HC1C (IntAct/BioGRID/HPRD) [PMID 16189514]; ZFC3H1 (IntAct/BioGRID/HPRD) [PMID 16189514]; ZFP36 (IntAct/BioGRID/HPRD) [PMID 16189514]; ZNF165 (IntAct/BioGRID/HPRD) [PMID 16189514]; ZNF205 (IntAct/BioGRID/HPRD) [PMID 16189514]; ZNF250 (IntAct/BioGRID/HPRD) [PMID 16189514]; ZNF337 (IntAct/BioGRID/HPRD) [PMID 16189514]; ZNF417 (IntAct/BioGRID/HPRD) [PMID 16189514]; ZNF426 (IntAct/BioGRID/HPRD) [PMID 16189514]; ZNF564 (IntAct/BioGRID) [PMID 25416956].
CCDC85B interacts with ZNF587 (IntAct/BioGRID) [PMID 32296183]; ZNF638 (IntAct/BioGRID/HPRD) [PMID 16189514]; ZNF764 (IntAct/BioGRID) [PMID 16189514]; ZNF821 (IntAct/BioGRID/HPRD) [PMID 16189514]; ZNRD2 (IntAct/BioGRID) [PMID 28514442, 33961781].
CCDC85B is in a complex with MCRS1 (CORUM) [PMID 17014843].